Disease: renal cysts and diabetes syndrome
Species: Rattus norvegicus
Database: Alliance of Genome Resources disease annotations
Description: A maturity-onset diabetes of the young characterized by abnormal renal development resuting in non-diabetic kidney disease and diabetes that has material basis in mutation in the HNF1B gene on chromosome 17q12.
Identifier: DOID:0111101
Synonyms: ADTKD3; atypical familial juvenile hyperuricemic nephropathy; atypical FJHN; CAKUT WITH DIABETES; CONGENITAL ANOMALIES OF THE KIDNEY AND URINARY TRACT WITH DIABETES; familial hypoplastic glomerulocystic kidney
Parent terms: is a maturity-onset diabetes of the young; is a autosomal dominant tubulointerstitial kidney disease; is a cystic kidney disease; is a central nervous system disease
Evidence codes: IEA electronic annotation

Associated genes (1):
- Hnf1b (HNF1 homeobox B): implicated via orthology, IEA based on HNF1B (Hsa)
